GO term: exonuclease activity
Species: Aspergillus nidulans FGSC A4
Database: Gene Ontology annotations
Description: Catalysis of the hydrolysis of ester linkages within nucleic acids by removing nucleotide residues from the 3' or 5' end.
Identifier: GO:0004527
Parent terms: is a nuclease activity; is a hydrolase activity, acting on ester bonds
Child terms with annotated genes: phosphodiesterase I activity (1); DNA exonuclease activity (12); RNA exonuclease activity (15); 3'-5' exonuclease activity (20); 5'-3' exonuclease activity (10)
Aspect: molecular function
Evidence codes: IBA biological aspect of ancestor; IEA electronic annotation

Genes annotated directly (2):
- ANIA_11052 (chromatin-binding exonuclease XRN1): enables, IEA
- rat1 (ssRNA exonuclease RAT1): enables, IEA

Genes annotated directly: enables, IBA; IEA (4):
rex4 ANIA_07566 ANIA_04357 rex3

Further genes annotated to more specific terms (28):
- ANIA_00040 (DNA-directed DNA polymerase gamma MIP1)
- ANIA_00141 (tRNA (uracil(54)-C(5))-methyltransferase)
- ANIA_00437 (putative DNA repair protein)
- ANIA_00556 (MRX complex nuclease subunit)
- ANIA_00730 (exonuclease V)
- ANIA_01508 (HVSL domain-containing protein)
- ANIA_03035 (putative exonuclease)
- ANIA_03657 (exosome catalytic subunit DIS3)
- ANIA_04425 (3'-5'-exodeoxyribonuclease)
- ANIA_04736 (DNA-(apurinic or apyrimidinic site) lyase APN2)
- ANIA_04964 (TatD family hydrolase)
- ANIA_05001 (uncharacterized protein)
- ANIA_05680 (3'-5' exonuclease)
- ANIA_06678 (fanconi-associated nuclease 1)
- ANIA_07298 (endonuclease/exonuclease/phosphatase family protein)
- ANIA_07325 (DNA-directed DNA polymerase delta POL3)
- ANIA_07628 (CCR4-NOT core DEDD family RNase subunit POP2)
- ANIA_08055 (putative RNA binding protein (Arp))
- ANIA_09151 (exoribonuclease II)
- ANIA_10348 (oligoribonuclease)
- ANIA_10962 (DNA cross-link repair protein PSO2)
- ccr4
- fen1 (multifunctional nuclease RAD27)
- pan2
- pol2
- rai1
- ssdA (mRNA-binding translational repressor SSD1)
- ysh1 (cleavage polyadenylation factor subunit YSH1)
